Organism: Danio rerio
Source: Alliance of Genome Resources disease annotations
Evidence codes: IEA electronic annotation

Associated genes (2):
- st14b (ST14 transmembrane serine protease matriptase b): implicated via orthology, IEA based on ST14 (Hsa)
- st14a (ST14 transmembrane serine protease matriptase a): implicated via orthology, IEA based on ST14 (Hsa)

Disease: autosomal recessive congenital ichthyosis 11
An autosomal recessive congenital ichthyosis characterized by ichthyosis, hypotrichosis, photophobia, corneal opacity, pingueculum, blepharitis, marked acanthosis, otrhohyperkeratosis and hyperkeratosis that has material basis in homozygous mutation in the ST14 gene on chromosome 11q24.
Identifier: DOID:0060720
Synonyms: ARCI11; ARIH; autosomal recessive ichthyosis with hypotrichosis; hypotrichosis-congenital ichthyosis syndrome; ichthyosis and follicular atrophoderma with hypotrichosis and hypohidrosis; ichthyosis, follicular atrophoderma, hypotrichosis, and hypohidrosis
Parent terms: is a autosomal recessive congenital ichthyosis; is a hypotrichosis
